Organism: Mus musculus
Source: MSigDB 2026.2.Mm, Mammalian Phenotype Ontology

Members (11):
- 2700049A03Rik (RIKEN cDNA 2700049A03 gene)
- Esrp1 (epithelial splicing regulatory protein 1)
- Gas1 (growth arrest specific 1)
- Nubp2 (nucleotide binding protein 2)
- Pax6 (paired box 6)
- Pgap1 (post-GPI attachment to proteins 1)
- Rdh10 (retinol dehydrogenase 10 (all-trans))
- Sp8 (trans-acting transcription factor 8)
- Tcof1 (treacle ribosome biogenesis factor 1)
- Tfap2a (transcription factor AP-2, alpha)
- Wdr11 (WD repeat domain 11)

Gene list: MP_ABNORMAL_MEDIAL_NASAL_PROMINENCE_MORPHOLOGY
any structural anomaly of the central area of the two limbs of a horseshoe-shaped mesenchymal swelling that lie medial to the olfactory placode or pit in the future nasal region of the embryo; it joins with the ipsilateral maxillary prominence in the formation of half of the upper jaw, and the nasal tip and philtrum of the upper lip develop from it
Exact source: MP:0009903
